microRNA set: positive regulation of chromosome segregation (GO:0051984)
Species: Homo sapiens
Database: miEAA, GO Annotations indirect mature

microRNAs (261):
hsa-miR-10b-5p, hsa-miR-500a-3p, hsa-miR-6760-3p, hsa-miR-3129-3p, hsa-miR-658, hsa-miR-7847-3p, hsa-miR-548aa, hsa-miR-215-5p, hsa-miR-1303, hsa-let-7g-5p, hsa-miR-211-3p, hsa-miR-153-5p, hsa-miR-20b-5p, hsa-miR-301b-3p, hsa-miR-26a-5p, hsa-miR-3911, hsa-miR-451b, hsa-let-7i-5p, hsa-miR-93-3p, hsa-miR-574-5p, hsa-miR-92b-3p, hsa-miR-548at-3p, hsa-miR-130b-3p, hsa-miR-6516-5p, hsa-miR-6893-5p,
hsa-miR-155-5p, hsa-miR-4470, hsa-miR-5685, hsa-miR-1207-5p, hsa-miR-32-5p, hsa-miR-1827, hsa-miR-181d-5p, hsa-miR-3128, hsa-miR-4695-5p, hsa-miR-4466, hsa-miR-6715a-3p, hsa-miR-124-3p, hsa-miR-7113-5p, hsa-miR-125b-5p, hsa-miR-320a-3p, hsa-miR-421, hsa-miR-6807-3p, hsa-miR-6133, hsa-miR-3156-5p, hsa-miR-3117-5p, hsa-miR-548as-3p, hsa-miR-7112-5p, hsa-miR-501-5p, hsa-miR-106a-3p, hsa-miR-6808-5p,
hsa-miR-570-3p, hsa-miR-6499-3p, hsa-miR-339-5p, hsa-miR-4257, hsa-miR-4677-5p, hsa-miR-93-5p, hsa-miR-6739-3p, hsa-miR-4325, hsa-miR-4696, hsa-miR-21-5p, hsa-miR-3620-3p, hsa-miR-618, hsa-miR-1250-3p, hsa-miR-501-3p, hsa-miR-4510, hsa-miR-3157-5p, hsa-miR-8070, hsa-miR-192-5p, hsa-miR-4689, hsa-miR-5194, hsa-miR-6506-5p, hsa-miR-4653-3p, hsa-miR-4729, hsa-let-7c-5p, hsa-miR-4421,
hsa-miR-6797-3p, hsa-miR-1911-3p, hsa-miR-4742-3p, hsa-miR-6858-5p, hsa-miR-4458, hsa-miR-4732-3p, hsa-miR-3192-5p, hsa-miR-4438, hsa-miR-6845-3p, hsa-miR-122-5p, hsa-miR-1304-5p, hsa-miR-204-3p, hsa-miR-181a-5p, hsa-miR-25-5p, hsa-miR-221-5p, hsa-miR-5584-5p, hsa-miR-1914-3p, hsa-miR-4266, hsa-let-7a-5p, hsa-miR-3127-3p, hsa-miR-483-3p, hsa-miR-4646-5p, hsa-let-7b-5p, hsa-miR-6868-3p, hsa-miR-6865-3p,
hsa-miR-6834-5p, hsa-miR-34a-5p, hsa-miR-296-3p, hsa-miR-6076, hsa-miR-221-3p, hsa-miR-7156-5p, hsa-miR-383-5p, hsa-miR-96-3p, hsa-miR-4434, hsa-miR-4323, hsa-miR-205-5p, hsa-miR-576-5p, hsa-miR-4273, hsa-miR-4767, hsa-miR-6840-3p, hsa-miR-1252-5p, hsa-miR-6732-3p, hsa-miR-6127, hsa-miR-331-3p, hsa-miR-593-3p, hsa-miR-5699-3p, hsa-miR-4684-5p, hsa-miR-449b-3p, hsa-miR-6816-3p, hsa-miR-2681-3p,
hsa-miR-504-3p, hsa-miR-496, hsa-miR-367-3p, hsa-miR-650, hsa-miR-519d-3p, hsa-miR-6807-5p, hsa-miR-6823-5p, hsa-miR-579-3p, hsa-miR-25-3p, hsa-miR-20a-5p, hsa-miR-4295, hsa-miR-5703, hsa-miR-1972, hsa-miR-1226-5p, hsa-miR-2467-3p, hsa-miR-615-3p, hsa-miR-6875-5p, hsa-miR-106b-5p, hsa-miR-6746-5p, hsa-miR-7112-3p, hsa-miR-548ay-3p, hsa-miR-26b-5p, hsa-miR-3184-5p, hsa-miR-374a-3p, hsa-miR-6129,
hsa-miR-6888-5p, hsa-miR-4650-3p, hsa-miR-6753-5p, hsa-miR-423-5p, hsa-miR-142-3p, hsa-miR-4784, hsa-miR-216b-3p, hsa-miR-6741-3p, hsa-miR-16-5p, hsa-miR-320e, hsa-miR-17-5p, hsa-miR-665, hsa-miR-6779-3p, hsa-miR-4500, hsa-miR-217-5p, hsa-miR-425-3p, hsa-miR-6771-5p, hsa-miR-450b-3p, hsa-miR-1247-3p, hsa-miR-222-3p, hsa-miR-6130, hsa-miR-3135b, hsa-miR-5696, hsa-let-7d-5p, hsa-miR-769-3p,
hsa-miR-186-5p, hsa-miR-1260b, hsa-miR-7844-5p, hsa-miR-767-5p, hsa-miR-7161-3p, hsa-miR-3126-5p, hsa-miR-8073, hsa-let-7e-5p, hsa-miR-4780, hsa-miR-5583-5p, hsa-miR-4314, hsa-miR-6895-3p, hsa-miR-181b-5p, hsa-miR-6831-5p, hsa-miR-3681-3p, hsa-miR-502-3p, hsa-miR-575, hsa-miR-6738-5p, hsa-miR-3612, hsa-miR-3150b-3p, hsa-miR-619-5p, hsa-miR-940, hsa-miR-4536-5p, hsa-miR-5690, hsa-miR-548c-3p,
hsa-miR-638, hsa-miR-759, hsa-miR-1-3p, hsa-miR-128-3p, hsa-miR-1208, hsa-miR-4424, hsa-miR-92a-3p, hsa-miR-363-3p, hsa-miR-193b-3p, hsa-miR-6756-3p, hsa-miR-10a-5p, hsa-miR-4502, hsa-miR-6818-3p, hsa-miR-454-3p, hsa-miR-7703, hsa-miR-4319, hsa-miR-98-5p, hsa-miR-548t-3p, hsa-miR-7977, hsa-miR-4263, hsa-miR-361-3p, hsa-let-7f-5p, hsa-miR-216a-3p, hsa-miR-708-3p, hsa-miR-455-3p,
hsa-miR-6086, hsa-miR-125a-5p, hsa-miR-4772-5p, hsa-miR-4714-5p, hsa-miR-377-5p, hsa-miR-675-5p, hsa-miR-484, hsa-miR-4516, hsa-miR-3927-3p, hsa-miR-6734-5p, hsa-miR-28-3p, hsa-miR-4316, hsa-miR-6511a-5p, hsa-miR-6730-3p, hsa-miR-1910-3p, hsa-miR-4713-3p, hsa-miR-6804-3p, hsa-miR-548ap-3p, hsa-miR-3682-3p, hsa-miR-301a-3p, hsa-miR-3666, hsa-miR-371b-3p, hsa-miR-4690-3p, hsa-miR-377-3p, hsa-miR-375-3p,
hsa-miR-7151-3p, hsa-miR-6729-3p, hsa-miR-130a-3p, hsa-miR-4797-5p, hsa-miR-335-5p, hsa-miR-3685, hsa-miR-3650, hsa-miR-6721-5p, hsa-miR-664b-3p, hsa-miR-181c-5p, hsa-miR-4763-3p
